GOBP_UDP_ALPHA_D_GLUCOSE_METABOLIC_PROCESS
Homo sapiens, MSigDB 2026.2.Hs, GO biological process

UDP-alpha-D-glucose metabolic process

Exact source: GO:0006011

Members (5):
- ENTPD5 (ectonucleoside triphosphate diphosphohydrolase 5)
- GALT (galactose-1-phosphate uridylyltransferase)
- UGGT1 (UDP-glucose glycoprotein glucosyltransferase 1)
- UGGT2 (UDP-glucose glycoprotein glucosyltransferase 2)
- UGP2 (UDP-glucose pyrophosphorylase 2)
